Organism: Homo sapiens
Source: Enrichr library lncHUB lncRNA Co-Expression
Set type: genes whose expression correlates most with the named gene across public RNA-seq samples
Resource: https://amp.pharm.mssm.edu/lnchub/

Genes (100):
AFAP1L2, AFF1, AIF1L, ANKRD42, APLP2, ARHGAP29, ARHGEF12, ARMCX2, ARMCX3, ATP13A4, BBS1, BBS12, BDH2, BEND7, BMAL1, C5orf67, CCDC148, CDS1, CLN5, COL4A3, CPVL, CREBRF, CTNNA1, CYB5D1, CYS1,
DAPK2, DOCK9, DRC11, DYNC2LI1, ECRG4, EFCAB6, EPB41L4A, EVC, FBXL2, FRMD3, FSCN2, FZD1, HHAT, INPP5J, IQUB, ITGA9, ITM2B, JADE1, KCNJ15, KCNJ16, KIAA1217, KLHL36, LCA5, LEPROT, LMBRD1,
LRRK2, LZTFL1, MAP3K1, MAPKAPK3, MEGF9, MIEF2, MUC15, NPNT, PAX8, PDE1A, PDE5A, PKP4, PLPP3, PRICKLE1, RAB36, RAPGEF3, RASA1, RBM43, REEP5, RGL3, RRM2B, RSPH3, SDC4, SIAE, SLC17A5,
SLC2A11, SLC5A3, SNX1, SNX5, SPRING1, SPTLC3, SYNE2, TCERG1L, TCTN3, TG, TMBIM6, TMED4, TMEM245, TSHR, WDR19, WDR31, WDSUB1, WWC1, XPC, ZBTB4, ZDHHC2, ZNF19, ZNF214, ZNF396, ZNF844

Gene set: LINC01948
